Organism: Homo sapiens
Source: Enrichr library Rummagene kinases
Set type: gene sets mined from supplementary tables of open-access papers
Resource: https://rummagene.com/

Genes (11):
- AKT1 (AKT serine/threonine kinase 1)
- AKT2 (AKT serine/threonine kinase 2)
- AKT3 (AKT serine/threonine kinase 3)
- ALK (ALK receptor tyrosine kinase)
- APC (APC regulator of Wnt signaling pathway)
- BRAF (B-Raf proto-oncogene, serine/threonine kinase)
- CDH1 (cadherin 1)
- CDKN2A (cyclin dependent kinase inhibitor 2A)
- CSF1R (colony stimulating factor 1 receptor)
- CTNNB1 (catenin beta 1)
- EGFR (epidermal growth factor receptor)

Gene set: PMC7003348-12885 2020 6597 MOESM4 ESM.docx-0-ABL1 ABL1
Study: PMC7003348
